EIF4EBP3
Homo sapiens, Harmonizome dataset Pathway Commons Protein-Protein Interactions

eukaryotic translation initiation factor 4E binding protein 3. This gene encodes a member of the EIF4EBP family, which consists of proteins that bind to eukaryotic translation initiation factor 4E and regulate its assembly into EIF4F, the multi-subunit translation initiation factor that recognizes the mRNA cap structure. Read-through transcription from the neighboring upstream gene (MASK or ANKHD1) generates a transcript (MASK-BP3) that encodes a protein comprised of the MASK protein sequence for the majority of the protein and a different C-terminus due to an alternate reading frame for the EIF4EBP3 segments. [provided by RefSeq, Oct 2010] (NCBI Entrez Gene Database, 8637)

Link: http://www.ncbi.nlm.nih.gov/gene/8637
Set type: interacting protein
Association: protein-protein associations from low-throughput or high-throughput protein-protein interaction data
Measurement: association by data aggregation

Genes (184):
AGO1, AGO3, AIRE, ALYREF, ANP32A, ANP32B, ARNT, AURKB, BAP1, BCLAF1, BYSL, C1QBP, CAND1, CAPZA1, CAPZB, CDKN1A, CEP250, CHCHD2, CMAS, CSNK2A1, CSNK2A2, CSNK2B, DAP3, DCAF1, DDA1,
DDX1, DDX21, DDX3X, DDX5, DHX57, DYNLL1, EEF1A2, EIF3A, EIF3CL, EIF3E, EIF3F, EIF3H, EIF3I, EIF3M, EIF4E, EIF4E2, ERH, EWSR1, FAF1, FAM151B, FNTA, GPC4, GTF2I, GTF3C3, H1-2,
H1-3, H2AJ, H2BC15, H2BC21, H4C6, HADHA, HADHB, HBA2, HNRNPA1, HNRNPA2B1, HNRNPAB, HNRNPM, HNRNPU, HSPA1B, HSPA6, HSPA8, ITCH, KDM1A, MAMDC2, MRPL12, MRPL17, MRPS22, MRPS23, MRPS28, MRPS35,
MYH10, MYL12A, NAP1L1, NASP, NPM1, NQO2, OBSL1, PABPC1, PGGT1B, POLDIP2, POLR2C, POLR2H, PPP1CA, PPP1CB, PPP1CC, PRPF19, PRPF8, RACK1, RPA2, RPL10, RPL10A, RPL11, RPL14, RPL18, RPL18A,
RPL22, RPL23, RPL23A, RPL24, RPL27, RPL27A, RPL28, RPL29, RPL30, RPL31, RPL32, RPL36, RPL4, RPL6, RPL7, RPL8, RPLP0, RPLP2, RPS11, RPS12, RPS13, RPS14, RPS15A, RPS16, RPS19,
RPS2, RPS20, RPS23, RPS25, RPS27L, RPS3, RPS4X, RPS5, RPS6, RPS8, RPS9, RPSA, RTCB, RTRAF, S100A8, SART3, SERBP1, SET, SKIC3, SKIC8, SLC25A4, SMAD6, SMURF2, SNRNP200, SNRNP70,
SNRPD1, SUPT4H1, TCEAL1, THRAP3, TICAM2, TMED1, TMED10, TMED2, TMED7, TMED9, TNRC6B, TRIM11, TSLIG3A, TSR1, TUBA1A, TUBB, TUBB4B, UBA52, UBB, UBE2O, UBR4, UBR5, USP11, USP34, USP7,
USP9X, WDR5, WWP1, WWP2, XRCC6, YBEY, YBX1, YBX3, ZRANB2
